Leukemia_Bo02_50genes_ALL/AMLClassSeparation
Homo sapiens, GeneSigDB

Table 1 Top-ranked 50 genes (25 pairs) for ALL/AML class separation using AP (all pairs) ranking

Tissue: Leukemia
Study organism: Human
Platform: affy_HuGeneFL
Source paper: PMID 11983058, Table11

Genes (46):
ALDOA, APLP2, ATRX, BLK, CCND3, CD19, CD33, CD63, CD79B, CEBPD, CFD, CLU, CST3, CSTA, CTSD, CXCR4, DNTT, EZR, FAH, GRN, GTF2I, HOXA9, LEPR, LRPAP1, LTB,
LYN, MLLT11, MPO, MYL6B, NUP88, PLCB2, PSMA6, PSMB8, RBBP4, S100A13, SPI1, SPTBN1, SQSTM1, SRGN, STMN1, TALDO1, TAP1, TCF3, TOP2B, UBL4A, ZNF22
